Microphthalmia
Homo sapiens, Harmonizome dataset DisGeNET Gene-Phenotype Associations

Link: https://www.disgenet.org/browser/0/1/0/C0796016
Set type: phenotype
Association: gene-phenotype associations curated from genetic association studies
Measurement: genetic association by data aggregation from genome-wide association and other genetic association studies

Genes (9):
- GDF3 (growth differentiation factor 3)
- TENM3 (teneurin transmembrane protein 3)
- VSX2 (visual system homeobox 2)
- SHH (sonic hedgehog signaling molecule)
- RBP4 (retinol binding protein 4)
- ABCB6 (ATP binding cassette subfamily B member 6 (LAN blood group))
- ACTG1 (actin gamma 1)
- GDF6 (growth differentiation factor 6)
- STRA6 (signaling receptor and transporter of retinol STRA6)
